Organism: Homo sapiens
Source: Enrichr library Rummagene transcription factors
Set type: gene sets mined from supplementary tables of open-access papers
Resource: https://rummagene.com/

Genes (110):
YOD1, ODC1, TPM1, XYLT1, CALD1, RNF11, BMP6, ABCB10, SLC6A4, GAPT, OPTN, CTNNAL1, CTNNA1, DAB2, DHX29, PDCD10, SRXN1, CREG1, RIPOR3, SLC7A5, F13A1, NRP1, PCDH9, GCNT1, RGS1,
WNK1, TAL1, ARHGAP6, DACH1, NIPSNAP3B, HK1, EPB41, TMOD1, STON1, HEXIM1, CHMP4B, MKRN1, GUCY1B1, SNCA, STON1-GTF2A1L, UBE2E3, PTPRF, TBCEL, TRIM58, PIP4K2A, SPTA1, P2RY12, VCF1, FAM117A, PRSS33,
ZNF469, XK, DNM3, NIPSNAP3A, ACP3, DCAF6, STOM, RNF14, KAT2B, TFDP3, JAZF1, TTC7B, CLEC5A, SFRP2, GSPT1, TFDP1, RPIA, TMC5, GOLM1, SELENOK, VCL, RHOBTB1, RNF10, HRH4, PIP5K1B,
ADIPOR1, RHCE, MPL, LRP12, KLRB1, VLDLR, RAP2A, FOXO3, LTBP1, MPP1, KIF1B, MKRN4P, RHD, BNIP3L, BMP2K, DNAJC6, CHMP4BP1, PDGFC, TENT5C, BHLHE40, COPS2, FNBP1L, TUBB1, RIOK3, TFPI,
SNX3, GP6, ATP6V0C, CA8, SLC25A37, VEGFC, RAB27B, GCLC, HNMT, FURIN

Gene list: PMC9878113-fcvm-09-1056427.nxml--A TGA Patients TBX1
Study: PMC9878113
